Organism: Homo sapiens
Source: Gene Ontology annotations
Aspect: biological process
Evidence codes: IEA electronic annotation

Genes annotated directly (1):
- GHSR (growth hormone secretagogue receptor): involved in, IEA

GO term: negative regulation of locomotion involved in locomotory behavior
Any process that decreases the frequency, rate, or extent of the self-propelled movement of a cell or organism from one location to another in a behavioral context; the aspect of locomotory behavior having to do with movement.
Identifier: GO:0090327
Parent terms: is a negative regulation of locomotion; is a negative regulation of behavior; is a regulation of locomotion involved in locomotory behavior
Regulates: negatively regulates locomotion involved in locomotory behavior
